Organism: Homo sapiens
Source: GenCC gene-disease validity submissions

Genes (1):
- AANAT (aralkylamine N-acetyltransferase): limited (autosomal dominant, PanelApp Australia) PMID:12736803

Disease: delayed sleep phase syndrome, susceptibility to
Identifier: MONDO:0800001
